Organism: Homo sapiens
Source: Enrichr library Rare Diseases AutoRIF Gene Lists
Set type: genes associated with a disease
Resource: https://amp.pharm.mssm.edu/geneshot/

Genes (16):
- ABR (ABR activator of RhoGEF and GTPase)
- ANG (angiogenin)
- BID (BH3 interacting domain death agonist)
- CAPS (calcyphosine)
- CD4 (CD4 molecule)
- GAL (galanin and GMAP prepropeptide)
- ITCH (itchy E3 ubiquitin protein ligase)
- KIT (KIT proto-oncogene, receptor tyrosine kinase)
- MARCO (macrophage receptor with collagenous structure)
- PARN (poly(A)-specific ribonuclease)
- PIP (prolactin induced protein)
- PML (PML nuclear body scaffold)
- PTS (6-pyruvoyltetrahydropterin synthase)
- SRI (sorcin)
- TNF (tumor necrosis factor)
- VIP (vasoactive intestinal peptide)

Gene set: Isosporiasis
